# spondylocostal dysostosis 5

Organism: Rattus norvegicus
Source: Rat Genome Database disease ontology annotations
Evidence codes: ISO sequence orthology; ISS sequence or structural similarity

A spondylocostal dysostosis that has material basis in heterozygous, homozygous, or compound heterozygous mutation in the TBX6 gene on chromosome 16p11.2.

Genes annotated directly (29):
- Aldoa (aldolase, fructose-bisphosphate A): ISO from ClinVar PMID:23335591
- Aldoart2 (aldolase 1 A, retrogene 2): ISO from ClinVar PMID:25741868
- Asphd1 (aspartate beta-hydroxylase domain containing 1): ISO from ClinVar PMID:23335591
- C1h16orf54 (similar to human chromosome 16 open reading frame 54): ISO from ClinVar PMID:23335591
- Cdipt (CDP-diacylglycerol--inositol 3-phosphatidyltransferase): ISO from ClinVar PMID:23335591
- Cdiptos (CDIP transferase, opposite strand): ISO from ClinVar PMID:25741868
- Coro1a (coronin 1A): ISO from ClinVar PMID:23335591
- Doc2a (double C2 domain alpha): ISO from ClinVar PMID:23335591
- Gdpd3 (glycerophosphodiester phosphodiesterase domain containing 3): ISO from ClinVar PMID:23335591
- Hirip3 (HIRA interacting protein 3): ISO from ClinVar PMID:23335591
- Ino80e (INO80 complex subunit E): ISO from ClinVar PMID:23335591
- Kctd13 (potassium channel tetramerization domain containing 13): ISO from ClinVar PMID:23335591
- Kif22 (kinesin family member 22): ISO from ClinVar PMID:23335591
- Mapk3 (mitogen activated protein kinase 3): ISO from ClinVar PMID:23335591
- Maz (MYC associated zinc finger protein): ISO from ClinVar PMID:23335591
- Mesp2 (mesoderm posterior bHLH transcription factor 2): ISO from ClinVar PMID:25741868
- Mvp (major vault protein): ISO from ClinVar PMID:23335591
- Pagr1 (Paxip1-associated glutamate-rich protein 1): ISO from ClinVar PMID:23335591
- Ppp4c (protein phosphatase 4, catalytic subunit): ISO from ClinVar PMID:23335591
- Prrt2 (proline-rich transmembrane protein 2): ISO from ClinVar PMID:23335591
- Qprt (quinolinate phosphoribosyltransferase): ISO from ClinVar PMID:23335591
- Sez6l2 (seizure related 6 homolog like 2): ISO from ClinVar PMID:23335591
- Spn (sialophorin): ISO from ClinVar PMID:23335591
- Taok2 (TAO kinase 2): ISO from ClinVar PMID:23335591
- Tbx6 (T-box transcription factor 6): ISO from OMIM; ISO from ClinVar PMID:16199547; ISS from MouseDO
- Tlcd3b (TLC domain containing 3B): ISO from ClinVar PMID:23335591
- Tmem219 (transmembrane protein 219): ISO from ClinVar PMID:23335591
- Ypel3 (yippee-like 3): ISO from ClinVar PMID:23335591
- Zg16 (zymogen granule protein 16): ISO from ClinVar PMID:23335591

Identifier: DOID:0112363
Synonyms: congenital scoliosis with or without rib anomalies; SCDO5; spondylothoracic dysostosis; TACS; TBX6-associated congenital scoliosis; TBX6-RELATED CONDITION
Parent terms: is a spondylocostal dysostosis; is a autosomal genetic disease
